Organism: Homo sapiens
Source: Harmonizome dataset GeneRIF Biological Term Annotations
Set type: biological term
Association: gene-biological term associations from literature-supported statements describing functions of genes
Measurement: association by literature curation

Genes (137):
ABCB1 ABCB4 ACP5 ADAMTS13 ADIPOQ AGTR1 AKT1 ANGPT2 ANXA5 APOB APOM AR ARG1 ARG2 CCL18 CCL2 CCL5 CCN3 CD36 CDH5 CEBPB CELA3B CFH CFTR CHGA
CHGB COL18A1 COL4A1 CP CREB1 CRP CSF3 CST3 CXCL8 CYP11B1 CYP11B2 CYP2D6 CYP3A4 D2HGDH DSG1 DYRK1A EDN1 F3 F5 F7 F8 FAS FASLG FGA FGB
FGFR3 GABRA1 GCG GGT1 GGT2P GPT GRIN1 GSK3B GSTA1 HBA2 HIF1A HLA-G HMGB1 HMOX1 HSPD1 HTOR ICAM1 IDO1 IL10 IL13 IL15 IL17A IL18 IL1B IL1RN
IL23A IL5 IL6 INHA INS ITGB2 JPH1 JPH2 L2HGDH LEP LMX1B LRRK2 LYZ MASP2 MBL2 MECP2 MKI67 MMP9 MTHFR MTRR NOS2 NOS3 NPPA NPPB OSM
PDCD1 PEA15 PF4 PLA2G7 PPARG PPBPP1 PRKG1 PTK2 RAP2A REG1A S100A8 S100A9 S100B SELP SERPINA12 SETX SLC22A4 SLC6A4 SNCA SOCS1 SPN SPRY2 SRD5A2 TGFB1 TGM3
TIGD3 TNF TNFRSF11B TNFSF13 TNFSF13B TP53 VEGFA VWF WNT3A XBP1 XRCC3 XRCC5

Gene set: raised
